# TG(22:1(13Z)/22:4(7Z,10Z,13Z,16Z)/20:3n6)

Organism: Homo sapiens
Source: Harmonizome dataset HMDB Metabolites of Enzymes
Set type: metabolite
Association: protein-metabolite associations by manual literature curation
Measurement: association by literature curation

Genes (34):
- CES1 (carboxylesterase 1)
- APOB (apolipoprotein B)
- PNLIPRP2 (pancreatic lipase related protein 2 (gene/pseudogene))
- MOGAT1 (monoacylglycerol O-acyltransferase 1)
- PNLIP (pancreatic lipase)
- APOA1 (apolipoprotein A1)
- CEL (carboxyl ester lipase)
- LIPG (lipase G, endothelial type)
- LIPE (lipase E, hormone sensitive type)
- CETP (cholesteryl ester transfer protein)
- PLB1 (phospholipase B1)
- APOA4 (apolipoprotein A4)
- SLC27A1 (solute carrier family 27 member 1)
- PNLIPRP1 (pancreatic lipase related protein 1)
- LIPF (lipase F, gastric type)
- MOGAT3 (monoacylglycerol O-acyltransferase 3)
- P4HB (prolyl 4-hydroxylase subunit beta)
- APOC3 (apolipoprotein C3)
- APOE (apolipoprotein E)
- LIPC (lipase C, hepatic type)
- APOA5 (apolipoprotein A5)
- DGAT2 (diacylglycerol O-acyltransferase 2)
- CPT1B (carnitine palmitoyltransferase 1B)
- DGAT1 (diacylglycerol O-acyltransferase 1)
- CPT1A (carnitine palmitoyltransferase 1A)
- MGLL (monoglyceride lipase)
- PNPLA3 (patatin like domain 3, 1-acylglycerol-3-phosphate O-acyltransferase)
- MTTP (microsomal triglyceride transfer protein)
- CD36 (CD36 molecule (CD36 blood group))
- MOGAT2 (monoacylglycerol O-acyltransferase 2)
- PNPLA4 (patatin like domain 4, phospholipase and triacylglycerol lipase)
- CPT2 (carnitine palmitoyltransferase 2)
- LPL (lipoprotein lipase)
- LIPA (lipase A, lysosomal acid type)

Link: http://www.hmdb.ca/metabolites/HMDB51770
